Organism: Homo sapiens
Source: miEAA, NPInter mature

microRNAs (4):
hsa-miR-125a-3p hsa-miR-125b-5p hsa-miR-4319 hsa-miR-874-3p

microRNA set: NONHSAG000532
